Organism: Gallus gallus
Source: miEAA, miRBase Seed family mature

microRNAs (1):
- gga-miR-1777

microRNA set: UGGGCGG
